GO term: RNA processing (part 2 of 2)
Species: Homo sapiens
Database: Gene Ontology annotations
Description: Any process involved in the conversion of one or more primary RNA transcripts into one or more mature RNA molecules.
Identifier: GO:0006396
Parent terms: is a primary metabolic process; part of gene expression; part of RNA biosynthetic process
Child terms with annotated genes: tRNA-type intron splice site recognition and cleavage (5); mitochondrial RNA processing (31); RNA 5'-end processing (41); rRNA processing (204); mRNA processing (434); tRNA processing (136); RNA splicing (379); snRNA processing (39); RNA 3'-end processing (103); sno(s)RNA processing (12); regulatory ncRNA processing (63); glycoRNA biosynthetic process (1); lncRNA processing (3)
Aspect: biological process
Further genes annotated only to more specific terms: 758
Evidence codes: IBA biological aspect of ancestor; IC inferred by curator; IDA direct assay; IEA electronic annotation; IMP mutant phenotype; ISS sequence or structural similarity; NAS non-traceable author statement; TAS traceable author statement

Complexes and other annotated entities, continued:
- non-protein coding lnc-SLC35F5-20:1: involved in, IEA
- non-protein coding lnc-MOS-1:2: involved in, IEA
- HSALNT0363096: involved in, IEA
- HSALNT0390031: involved in, IEA
- long intergenic non-protein coding RNA 1905: involved in, IEA
- Cytoplasmic exosome complex, DIS3L-EXOSC10 variant: involved in, IDA PMID:20531386
- HSALNT0379280: involved in, IEA
- HSALNT0321649: involved in, IEA
- HSALNT0379226: involved in, IEA
- HSALNT0067525: involved in, IEA
- HSALNT0124523: involved in, IEA
- HSALNT0299237: involved in, IEA
- HSALNT0249186: involved in, IEA
- HSALNT0227839: involved in, IEA
- HSALNT0394496: involved in, IEA
- HSALNT0239721: involved in, IEA
- small nucleolar RNA SCARNA9L1: involved in, IEA
- RUNDC3A antisense RNA 1: involved in, IEA
- HSALNT0013210: involved in, IEA
- HSALNT0067907: involved in, IEA
- HSALNT0291049: involved in, IEA
- long non-coding RNA NONHSAT209390.1: involved in, IEA
- HSALNT0232813: involved in, IEA
- non-protein coding lnc-SNAPC5-4:3: involved in, IEA
- non-protein coding lnc-CENPP-20:15: involved in, IEA
- non-protein coding lnc-CADM1-4:11: involved in, IEA
- HSALNT0380129: involved in, IEA
- HSALNT0031952: involved in, IEA
- HSALNT0379277: involved in, IEA
- HSALNT0384058: involved in, IEA
- non-protein coding lnc-RTL1-17:1: involved in, IEA
- HSALNT0400873: involved in, IEA
- HSALNT0332503: involved in, IEA
- lncRNA: involved in, IEA
- HSALNT0056934: involved in, IEA
- HSALNT0142875: involved in, IEA
- HSALNT0291052: involved in, IEA
- HSALNT0310940: involved in, IEA
- novel transcript, antisense to TGIF1: involved in, IEA
- HSALNT0282408: involved in, IEA
- non-protein coding lnc-CENPP-20:20: involved in, IEA
- HSALNT0167031: involved in, IEA
- HBI-80 small nucleolar RNA: involved in, IEA
- HSALNT0067522: involved in, IEA
- HSALNT0304347: involved in, IEA
- HSALNT0122115: involved in, IEA
- small nucleolar RNA host gene 17: involved in, IEA
- HSALNT0013209: involved in, IEA
- small nucleolar RNA host gene 1: involved in, IEA
- HSALNT0035386: involved in, IEA
- small nucleolar RNA SNORD3@L32: involved in, IEA
- maternally expressed 8, small nucleolar RNA host gene (MEG8): involved in, IEA
- HSALNT0363093: involved in, IEA
- HSALNT0238232: involved in, IEA
- non-protein coding lnc-ARHGEF6-4:1: involved in, IEA
- small nucleolar RNA SNORA48L10: involved in, IEA
- HSALNT0013211: involved in, IEA
- non-protein coding lnc-SYNE2-3:1: involved in, IEA
- HSALNT0193884: involved in, IEA
- long non-coding RNA NONHSAT149217.1: involved in, IEA
- non-protein coding lnc-LRRC38-8:1: involved in, IEA
- HSALNT0059863: involved in, IEA
- HSALNT0142908: involved in, IEA
- long non-coding RNA NONHSAT148593.1: involved in, IEA
- partial non-coding RNA: involved in, IEA
- HSALNT0277061: involved in, IEA
- non-protein coding lnc-HGSNAT-5:1: involved in, IEA
- HSALNT0155538: involved in, IEA
- non-protein coding lnc-VSTM5-1:12: involved in, IEA
- HSALNT0319581: involved in, IEA
- maternally expressed 8, small nucleolar RNA host gene: involved in, IEA
- non-protein coding lnc-GMDS-20:4: involved in, IEA
- small nucleolar RNA SCARNA9: involved in, IEA
- non-protein coding lnc-NUP62-2:1: involved in, IEA
- non-protein coding lnc-SHF-1:1: involved in, IEA
- HSALNT0382303: involved in, IEA
- HSALNT0291403: involved in, IEA
- HSALNT0335413: involved in, IEA
- HSALNT0388732: involved in, IEA
- HSALNT0394502: involved in, IEA
- HSALNT0081708: involved in, IEA
- HSALNT0130348: involved in, IEA
- HSALNT0363113: involved in, IEA
- long non-coding RNA NONHSAT170551.1: involved in, IEA
- lncAB360.1: involved in, IEA
- small nucleolar RNA SNORA70EL4: involved in, IEA
- HSALNT0052487: involved in, IEA
- non-protein coding lnc-LRRC8C-3:4: involved in, IEA
- non-protein coding lnc-ODC1-2:4: involved in, IEA
- HSALNT0215990: involved in, IEA
- HSALNT0102640: involved in, IEA
- HSALNT0172592: involved in, IEA
- HSALNT0266698: involved in, IEA
- Cytoplasmic exosome complex, DIS3L variant: involved in, IDA PMID:20531386
- HSALNT0162947: involved in, IEA
- HSALNT0363116: involved in, IEA
- HSALNT0379290: involved in, IEA
- non-protein coding lnc-PHF14-12:2: involved in, IEA
- HSALNT0363088: involved in, IEA
- HSALNT0130352: involved in, IEA
- non-protein coding lnc-CCT8-4:1: involved in, IEA
- non-protein coding lnc-ATP1A1-3:1: involved in, IEA
- small nucleolar RNA SNORD3@L25: involved in, IEA
- HSALNT0113768: involved in, IEA
- HSALNT0006122: involved in, IEA
- HSALNT0003888: involved in, IEA
- HSALNT0224559: involved in, IEA
- HSALNT0076904: involved in, IEA
- HSALNT0021350: involved in, IEA
- HSALNT0077692: involved in, IEA
- HSALNT0106259: involved in, IEA
- HSALNT0010847: involved in, IEA
- HSALNT0227705: involved in, IEA
- HSALNT0349455: involved in, IEA
- HSALNT0181606: involved in, IEA
- HSALNT0368775: involved in, IEA
- HSALNT0379291: involved in, IEA
- small nucleolar RNA SNORD3@L48: involved in, IEA
- HSALNT0013552: involved in, IEA
- HSALNT0392879: involved in, IEA
- HSALNT0379285: involved in, IEA
- PREDICTED lncRNA (TCONS_00107452): involved in, IEA
- growth arrest specific 5: involved in, IEA
- HSALNT0012369: involved in, IEA
- novel transcript, antisense to RPL23A: involved in, IEA
- AQP4 antisense RNA 1: involved in, IEA
- HSALNT0142916: involved in, IEA
- sno-lncRNA2: involved in, IEA
- non-protein coding lnc-VSTM5-1:11: involved in, IEA
- HSALNT0382301: involved in, IEA
- HSALNT0080550: involved in, IEA
- HSALNT0266980: involved in, IEA
- HSALNT0359557: involved in, IEA
- non-protein coding lnc-IL31RA-1:9: involved in, IEA
- PREDICTED lncRNA (TCONS_00014995): involved in, IEA
- long non-coding RNA NONHSAT023682.2: involved in, IEA
- HSALNT0190024: involved in, IEA
- small nucleolar RNA SNORA67L3: involved in, IEA
- non-protein coding lnc-SNRPN-8:166: involved in, IEA
- HSALNT0284024: involved in, IEA
- HSALNT0249171: involved in, IEA
- non-protein coding lnc-SNRPN-1:11: involved in, IEA
- HSALNT0291044: involved in, IEA
- HSALNT0343328: involved in, IEA
- novel transcript, antisense to ANKRD45: involved in, IEA
- HSALNT0229442: involved in, IEA
- HSALNT0384029: involved in, IEA
- HSALNT0027046: involved in, IEA
- HSALNT0349450: involved in, IEA
- HSALNT0052488: involved in, IEA
- HSALNT0223857: involved in, IEA
- HSALNT0142917: involved in, IEA
- HSALNT0033436: involved in, IEA
- lncAB103.1: involved in, IEA
- HSALNT0222744: involved in, IEA
- piR-43176: involved in, IEA
- HSALNT0379275: involved in, IEA
- HSALNT0394509: involved in, IEA
- HSALNT0349479: involved in, IEA
- non-protein coding lnc-MRPL19-7:1: involved in, IEA
- EPB41L4A antisense RNA 1: involved in, IEA
- non-protein coding lnc-SPEF2-2:1: involved in, IEA
- HSALNT0062098: involved in, IEA
- long non-coding RNA NONHSAT199939.1: involved in, IEA
- HSALNT0222746: involved in, IEA
- non-protein coding lnc-DPH5-1:4: involved in, IEA
- lncAB103.2: involved in, IEA
- HSALNT0296616: involved in, IEA
- HSALNT0165945: involved in, IEA
- non-protein coding lnc-C15orf41-10:1: involved in, IEA
- HSALNT0267489: involved in, IEA
- HSALNT0291038: involved in, IEA
- HSALNT0222020: involved in, IEA
- long non-coding RNA NONHSAT093857.2: involved in, IEA
- Ribonuclease MRP complex: involved in, NAS PMID:16723659
- HSALNT0181545: involved in, IEA
- long non-coding RNA NONHSAT174939.1: involved in, IEA
- HSALNT0330211: involved in, IEA
- HSALNT0017719: involved in, IEA
- Small nucleolar RNA U3 (ENSG00000274581.1, ENSG00000275154.1): involved in, IEA
- HSALNT0219053: involved in, IEA
- HSALNT0355470: involved in, IEA
- non-protein coding lnc-PHB2-1:6: involved in, IEA
- HSALNT0390033: involved in, IEA
- HSALNT0078632: involved in, IEA
- non-protein coding lnc-TMEM101-1:3: involved in, IEA
- HSALNT0031623: involved in, IEA
- non-protein coding lnc-SNRPN-8:87: involved in, IEA
- HSALNT0222827: involved in, IEA
- HSALNT0382302: involved in, IEA
- PREDICTED lncRNA (TCONS_00014993): involved in, IEA
- HSALNT0005082: involved in, IEA
- HSALNT0388738: involved in, IEA
- HSALNT0384028: involved in, IEA
- non-protein coding lnc-SNRPN-8:25: involved in, IEA
- HSALNT0388730: involved in, IEA
- non-protein coding lnc-SLC7A7-1:6: involved in, IEA
- HSALNT0335457: involved in, IEA
- HSALNT0273287: involved in, IEA
- non-protein coding lnc-MOS-1:1: involved in, IEA
- ARHGAP11B divergent transcript: involved in, IEA
- HSALNT0219810: involved in, IEA
- non-protein coding lnc-RPL39-1:2: involved in, IEA
- sno-lncRNA1: involved in, IEA
- HSALNT0320448: involved in, IEA
- HSALNT0003892: involved in, IEA
- HSALNT0348606: involved in, IEA
- non-protein coding lnc-ZIM3-1:1: involved in, IEA
- HSALNT0317643: involved in, IEA
- HSALNT0343979: involved in, IEA
- HSALNT0142909: involved in, IEA
- HSALNT0032786: involved in, IEA
- non-protein coding lnc-SNRPN-8:151: involved in, IEA
- HSALNT0377500: involved in, IEA
- HSALNT0379286: involved in, IEA
- HSALNT0294848: involved in, IEA
- HSALNT0291031: involved in, IEA
- HSALNT0136073: involved in, IEA
- non-protein coding lnc-TMEM167B-1:5: involved in, IEA
- non-protein coding lnc-GRIA3-3:1: involved in, IEA
- HSALNT0142905: involved in, IEA
- non-protein coding lnc-GUCA1C-3:1: involved in, IEA
- non-protein coding lnc-CEP57L1-4:1: involved in, IEA
- non-protein coding lnc-RCN1-6:2: involved in, IEA
- small nucleolar RNA host gene 16: involved in, IEA
- HSALNT0052496: involved in, IEA
- HSALNT0298971: involved in, IEA
- HSALNT0130346: involved in, IEA
- HSALNT0128857: involved in, IEA
- non-protein coding lnc-FAM83A-2:1: involved in, IEA
- HSALNT0315266: involved in, IEA
- HSALNT0142914: involved in, IEA
- HSALNT0407338: involved in, IEA
- HSALNT0343329: involved in, IEA
- HSALNT0363134: involved in, IEA
- HSALNT0407340: involved in, IEA
- non-protein coding lnc-VSTM5-1:14: involved in, IEA
- non-protein coding lnc-ATRN-3:1: involved in, IEA
- PREDICTED lncRNA (TCONS_00085949): involved in, IEA
- HSALNT0013551: involved in, IEA
- U87 small nuclear RNA: involved in, IEA
- HSALNT0136977: involved in, IEA
- long non-coding RNA NONHSAT158810.1: involved in, IEA
- HSALNT0217560: involved in, IEA
- non-protein coding lnc-SNAPC5-4:1: involved in, IEA
- HSALNT0390032: involved in, IEA
- non-protein coding lnc-JADE1-5:1: involved in, IEA
- non-protein coding lnc-RPL17-2:1: involved in, IEA
- HSALNT0118906: involved in, IEA
- HSALNT0243781: involved in, IEA
- HSALNT0277063: involved in, IEA
- non-protein coding lnc-PADI6-3:3: involved in, IEA
- small nucleolar RNA SNORD3@L41: involved in, IEA
- non-protein coding lnc-TMEM167B-1:1: involved in, IEA
- non-protein coding lnc-MPP7-5:1: involved in, IEA
- HSALNT0298975: involved in, IEA
- novel transcript, antisense to C7orf33 and CNTNAP2: involved in, IEA
- HSALNT0022202: involved in, IEA
- HSALNT0135176: involved in, IEA
- small nucleolar RNA host gene 10: involved in, IEA
- HSALNT0130350: involved in, IEA
- HSALNT0206553: involved in, IEA
- HSALNT0282323: involved in, IEA
- HSALNT0237857: involved in, IEA
- HSALNT0394510: involved in, IEA
- PREDICTED lncRNA (TCONS_00021998): involved in, IEA
- HSALNT0303330: involved in, IEA
- non-protein coding lnc-SNRPN-1:10: involved in, IEA
- HSALNT0388784: involved in, IEA
- non-protein coding lnc-TMEM30A-3:1: involved in, IEA
- HSALNT0343977: involved in, IEA
- sno-lncRNA5: involved in, IEA
- HSALNT0132883: involved in, IEA
- RUNDC3A antisense RNA 1 (RUNDC3A-AS1): involved in, IEA
- non-protein coding lnc-STARD4-6:1: involved in, IEA
- non-protein coding lnc-FN1-6:1: involved in, IEA
- HSALNT0166968: involved in, IEA
- HSALNT0195321: involved in, IEA
- non-protein coding lnc-SNRPN-8:91: involved in, IEA
- HSALNT0041884: involved in, IEA
- HSALNT0199628: involved in, IEA
- HSALNT0397928: involved in, IEA
- HSALNT0363119: involved in, IEA
- PREDICTED lncRNA (TCONS_00014994): involved in, IEA
- HSALNT0129665: involved in, IEA
- long non-coding RNA NONHSAT174938.1: involved in, IEA
- HSALNT0378855: involved in, IEA
- small nucleolar RNA SNORD3@L3: involved in, IEA
- HSALNT0092845: involved in, IEA
- HSALNT0017608: involved in, IEA
- non-protein coding lnc-C7orf33-5:1: involved in, IEA
- HSALNT0280471: involved in, IEA
- HSALNT0291023: involved in, IEA
- HSALNT0090231: involved in, IEA
- X active specific transcript: involved in, IEA
- long non-coding RNA NONHSAT174829.1: involved in, IEA
- PREDICTED lncRNA (TCONS_00014996): involved in, IEA
- non-protein coding lnc-SNRPN-8:90: involved in, IEA
- HSALNT0349481: involved in, IEA
- long non-coding RNA NONHSAT170552.1: involved in, IEA
- non-protein coding lnc-CENPP-20:22: involved in, IEA
- HSALNT0017749: involved in, IEA
- HSALNT0142882: involved in, IEA
- HSALNT0124524: involved in, IEA
- HSALNT0160376: involved in, IEA
- HSALNT0142915: involved in, IEA
- HSALNT0390040: involved in, IEA
- HSALNT0384057: involved in, IEA
- non-protein coding lnc-SNRPN-8:125: involved in, IEA
- PREDICTED lncRNA (TCONS_00085956): involved in, IEA
- HSALNT0363103: involved in, IEA
- HSALNT0295696: involved in, IEA
- HSALNT0291025: involved in, IEA
- HSALNT0231249: involved in, IEA
- HSALNT0310937: involved in, IEA
- non-protein coding lnc-IL13RA2-8:1: involved in, IEA
- HSALNT0220848: involved in, IEA
- HSALNT0382664: involved in, IEA
- HSALNT0390034: involved in, IEA
- HSALNT0349444: involved in, IEA
- HSALNT0343330: involved in, IEA
- HSALNT0349454: involved in, IEA
- HSALNT0189912: involved in, IEA
- HSALNT0363110: involved in, IEA
- HSALNT0379227: involved in, IEA
- non-protein coding lnc-CENPP-20:11: involved in, IEA
- HSALNT0343978: involved in, IEA
- small nucleolar RNA host gene 19: involved in, IEA
- HSALNT0003941: involved in, IEA
- HSALNT0181641: involved in, IEA
- long non-coding RNA NONHSAT209389.1: involved in, IEA
- HSALNT0163873: involved in, IEA
- HSALNT0286089: involved in, IEA
- HSALNT0030925: involved in, IEA
- HSALNT0340618: involved in, IEA
- non-protein coding lnc-RPL17-2:4: involved in, IEA
- HSALNT0167029: involved in, IEA
- HSALNT0379234: involved in, IEA
- non-protein coding lnc-EPN2-3:3: involved in, IEA
- non-protein coding lnc-GPN3-3:5: involved in, IEA
- HSALNT0363109: involved in, IEA
- HSALNT0003908: involved in, IEA
- HSALNT0122116: involved in, IEA
- HSALNT0027233: involved in, IEA
- HSALNT0032822: involved in, IEA
- novel transcript: involved in, IEA
- HSALNT0290328: involved in, IEA
- non-protein coding lnc-SNRPN-8:159: involved in, IEA
- HSALNT0394501: involved in, IEA
- small nucleolar RNA SNORD3L4: involved in, IEA
- HSALNT0390027: involved in, IEA
- HSALNT0224714: involved in, IEA
- HSALNT0391752: involved in, IEA
- scRNA (ENSG00000281159.1): involved in, IEA
- HSALNT0379231: involved in, IEA
- HSALNT0379276: involved in, IEA
- HSALNT0391754: involved in, IEA
- small nucleolar RNA host gene 9 (ENSG00000291945.1): involved in, IEA
- HSALNT0123203: involved in, IEA
- STX5 divergent transcript: involved in, IEA
- long non-coding RNA NONHSAT152561.1: involved in, IEA
- non-protein coding lnc-C17orf98-1:4: involved in, IEA
- long non-coding RNA NONHSAT152559.1: involved in, IEA
- non-protein coding lnc-TMEM167B-1:2: involved in, IEA
- HSALNT0082131: involved in, IEA
- non-protein coding lnc-SLC5A10-3:1: involved in, IEA
- HSALNT0217077: involved in, IEA
- non-protein coding lnc-C17orf98-1:2: involved in, IEA
- HSALNT0003901: involved in, IEA
- non-protein coding lnc-LRRC75A-1:1: involved in, IEA
- HSALNT0285458: involved in, IEA
- HSALNT0363136: involved in, IEA
- HSALNT0222018: involved in, IEA
- HSALNT0363086: involved in, IEA
- HSALNT0032455: involved in, IEA
- HSALNT0035165: involved in, IEA
- HSALNT0388755: involved in, IEA
- HSALNT0027959: involved in, IEA
- HSALNT0180856: involved in, IEA
- PREDICTED lncRNA (TCONS_00107453): involved in, IEA
- HSALNT0101305: involved in, IEA
- HSALNT0181547: involved in, IEA
- HSALNT0273289: involved in, IEA
- HSALNT0343325: involved in, IEA
- non-protein coding lnc-SNRPN-8:94: involved in, IEA
- HSALNT0400876: involved in, IEA
- HSALNT0371000: involved in, IEA
- Prader Willi/Angelman region RNA 5 (PWAR5): involved in, IEA
- non-protein coding lnc-ZBTB37-2:1: involved in, IEA
- small nucleolar RNA host gene 29: involved in, IEA
- non-protein coding lnc-RBMS3-4:1: involved in, IEA
- HSALNT0343981: involved in, IEA
- HSALNT0390028: involved in, IEA
- non-protein coding lnc-ALB-1:2: involved in, IEA
- HSALNT0119945: involved in, IEA
- RPL30 antisense RNA 1 (RPL30-AS1): involved in, IEA
- non-protein coding lnc-GPATCH2-9:1: involved in, IEA
- HSALNT0277592: involved in, IEA
- SIN3-HDAC complex associated factor (ENSG00000276371.2): involved in, IEA
- non-protein coding lnc-TLE3-6:10: involved in, IEA
- non-protein coding lnc-GRAP-7:2: involved in, IEA
- HSALNT0026145: involved in, IEA
- small nucleolar RNA SNORD3@L20: involved in, IEA
- HSALNT0137128: involved in, IEA
- HSALNT0044149: involved in, IEA
- HSALNT0181645: involved in, IEA
- non-protein coding lnc-SNAPC5-4:2: involved in, IEA
- HSALNT0400954: involved in, IEA
- non-protein coding lnc-TMEM158-1:1: involved in, IEA
- HSALNT0380144: involved in, IEA
- HSALNT0062101: involved in, IEA
- HSALNT0298973: involved in, IEA
- HSALNT0129002: involved in, IEA
- HSALNT0101293: involved in, IEA
- snoRNA-U13-related: involved in, IEA
- HSALNT0130356: involved in, IEA
- non-protein coding lnc-VSTM5-1:1: involved in, IEA
- HSALNT0239029: involved in, IEA
- HSALNT0379288: involved in, IEA
- non-protein coding lnc-TLE3-6:5: involved in, IEA
- HSALNT0291046: involved in, IEA
- HSALNT0236824: involved in, IEA
- HSALNT0067523: involved in, IEA
- non-protein coding lnc-SLC5A10-3:2: involved in, IEA
- HSALNT0002417: involved in, IEA
- HSALNT0349446: involved in, IEA
- HSALNT0370999: involved in, IEA
- HSALNT0017640: involved in, IEA
- HSALNT0139702: involved in, IEA
- HSALNT0379289: involved in, IEA
- HSALNT0390042: involved in, IEA
- HSALNT0142874: involved in, IEA
- HSALNT0379279: involved in, IEA
- non-protein coding lnc-RPL17-2:3: involved in, IEA
- HSALNT0291039: involved in, IEA
- HSALNT0349453: involved in, IEA
- HSALNT0380975: involved in, IEA
- long non-coding RNA NONHSAT209385.1: involved in, IEA
- HSALNT0400992: involved in, IEA
- lncAB11.1: involved in, IEA
- HSALNT0363081: involved in, IEA
- HSALNT0335476: involved in, IEA
- HSALNT0033431: involved in, IEA
- HSALNT0176356: involved in, IEA
- HSALNT0205120: involved in, IEA
- HSALNT0363105: involved in, IEA
- non-protein coding lnc-VSTM5-1:8: involved in, IEA
- HSALNT0029488: involved in, IEA
- HSALNT0388718: involved in, IEA
- non-protein coding lnc-LIPG-13:1: involved in, IEA
- HSALNT0349457: involved in, IEA
- HSALNT0104609: involved in, IEA
- long non-coding RNA NONHSAT165394.1: involved in, IEA
- non-protein coding lnc-SNRPN-8:89: involved in, IEA
- HSALNT0067524: involved in, IEA
- HSALNT0316739: involved in, IEA
- HSALNT0222021: involved in, IEA
- HSALNT0217605: involved in, IEA
- non-protein coding lnc-SLC7A7-1:7: involved in, IEA
- non-protein coding lnc-MANEA-17:1: involved in, IEA
- HSALNT0219812: involved in, IEA
- HSALNT0388731: involved in, IEA
- HSALNT0352765: involved in, IEA
- small nucleolar RNA, C/D box 3C: involved in, IEA
- non-protein coding lnc-PHKA1-3:1: involved in, IEA
- HSALNT0003895: involved in, IEA
- HSALNT0017697: involved in, IEA
- non-protein coding lnc-SNRPN-8:160: involved in, IEA
- HSALNT0003891: involved in, IEA
- HSALNT0016755: involved in, IEA
- non-protein coding lnc-VSTM5-1:7: involved in, IEA
- HSALNT0259841: involved in, IEA
- HSALNT0219811: involved in, IEA
- HSALNT0332495: involved in, IEA
- novel transcript, antisense to PRKAA1 and TTC33: involved in, IEA
- non-protein coding lnc-WBP4-2:9: involved in, IEA
- non-protein coding lnc-FEZF2-7:1: involved in, IEA
- HSALNT0388903: involved in, IEA
- Small nucleolar RNA U3: involved in, IEA
- HSALNT0231932: involved in, IEA
- non-protein coding lnc-TRIM52-1:2: involved in, IEA
- HSALNT0067529: involved in, IEA
- non-protein coding lnc-RPL17-2:2: involved in, IEA
- HSALNT0298974: involved in, IEA
- non-protein coding lnc-TLCD1-1:3: involved in, IEA
- HSALNT0349452: involved in, IEA
- HSALNT0046843: involved in, IEA
- HSALNT0379287: involved in, IEA
- HSALNT0216003: involved in, IEA
- HSALNT0176338: involved in, IEA
- small nucleolar RNA SNORA70BL3: involved in, IEA
- HSALNT0113043: involved in, IEA
- lncAB11.2: involved in, IEA
- HSALNT0101292: involved in, IEA
- HSALNT0330212: involved in, IEA
- HSALNT0380154: involved in, IEA
- HSALNT0363085: involved in, IEA
- non-protein coding lnc-FAM83A-2:2: involved in, IEA
- PREDICTED lncRNA (TCONS_00046953): involved in, IEA
- HSALNT0388751: involved in, IEA
- HSALNT0306721: involved in, IEA
- HSALNT0378854: involved in, IEA
- HSALNT0034369: involved in, IEA
- HSALNT0159824: involved in, IEA
- HSALNT0163877: involved in, IEA
- novel transcript, antisense to TMEM158: involved in, IEA
- small nucleolar RNA SNORD3@L46: involved in, IEA
- HSALNT0003906: involved in, IEA
- HSALNT0340632: involved in, IEA
- HSALNT0031800: involved in, IEA
- HSALNT0393541: involved in, IEA
- HSALNT0190529: involved in, IEA
- HSALNT0062096: involved in, IEA
- HSALNT0343326: involved in, IEA
- HSALNT0031950: involved in, IEA
- mgh28S-2410 small nucleolar RNA: involved in, IEA
- HSALNT0325127: involved in, IEA
- non-protein coding lnc-C8orf76-4:1: involved in, IEA
- HSALNT0251601: involved in, IEA
- non-coding RNA: involved in, IEA
- HSALNT0012178: involved in, IEA
- HSALNT0243782: involved in, IEA
- HSALNT0390030: involved in, IEA
- HSALNT0390036: involved in, IEA
- HSALNT0277062: involved in, IEA
- HSALNT0379223: involved in, IEA
- small nucleolar RNA SNORD3L6: involved in, IEA
- HSALNT0241165: involved in, IEA
